Organism: Mus musculus
Source: Enrichr library MGI Mammalian Phenotype 2017
Set type: genes associated with a phenotype

Genes (41):
Arhgdia, Bad, Bcl2l2, Brwd1, Camk4, Ccne2, Chst8, Cpeb1, Dazap1, Dlg1, Dmc1, Ebf2, Efemp1, Esr1, Fancc, Fgf23, Fkbp4, Foxc1, Gnrhr, Hnf1a, Kdf1, Kiss1r, Lamc1, Lgr4, Lmna,
Mcph1, Mei4, Mks1, Ncoa2, Nr5a1, Osr1, Pias2, Ptpn11, Rad51c, Rsph1, Slc19a2, Spo11, Tmf1, Tns2, TP63, Wnt5a

Gene list: MP:0002160 abnormal reproductive system morphology
